# proteolysis

Organism: Xenopus laevis
Source: Gene Ontology annotations
Aspect: biological process
Evidence codes: EXP inferred from experiment; IEA electronic annotation; ISS sequence or structural similarity

The hydrolysis of proteins into smaller polypeptides and/or amino acids by cleavage of their peptide bonds.

Genes annotated directly (5):
- adam13.L (ADAM metallopeptidase domain 13 L homeolog): acts upstream of or within, EXP PMID:18946084; IEA | involved in, EXP PMID:18946084
- cpq.L (carboxypeptidase Q L homeolog): acts upstream of or within, ISS
- pitrm1.L (pitrilysin metallopeptidase 1 L homeolog): acts upstream of or within, IEA; ISS
- sprtn.S (SprT-like N-terminal domain S homeolog): acts upstream of or within, ISS
- ufsp2.L (UFM1-specific peptidase 2 L homeolog): acts upstream of or within, ISS

Genes annotated directly: acts upstream of or within, IEA (415):
ace2.L, ace2.S, adam10.L, adam10.S, adam11.L, adam11.S, adam12.L, adam12.S, adam17.L, adam17.S, adam19.S, adam21.L, adam22.L, adam28.1l.L, adam28.L, adam28.S, adam9.2.L, adam9.L, adam9.S, adamts1.L, adamts1.S, adamts10.L, adamts12.L, adamts14.L, adamts14.S,
adamts15.L, adamts15.S, adamts16.L, adamts17.S, adamts18.L, adamts19.L, adamts2.S, adamts3.S, adamts4.L, adamts4.S, adamts5.L, adamts5.S, adamts6.S, adamts7.L, adamts8.L, adgb.L, aebp1.L, aebp1.S, afg3l1.S, afg3l2.L, agbl1.L, agbl1.S, agbl2.L, agbl5.L, agbl5.S,
agtpbp1.L, agtpbp1.S, amz2.L, anpep.L, anpep.S, apeh.L, aph1a.L, aph1a.S, astl.L, astl2b.L, astl2d.3.L, astl2d.L, astl2e.2.L, astl2g.L, astl3a.L, astl3c.L, bace1.L, bace1.S, bace2.L, bace2.S, blmh.L, blmh.S, bmp1.L, bmp1.S, c1r.L,
c1s.L, c2.L, capn1.L, capn10l.L, capn11.L, capn11.S, capn12.L, capn13.L, capn13.S, capn15.L, capn15.S, capn2.L, capn2.S, capn3.L, capn5.L, capn5.S, capn6.L, capn7.L, capn8.2.L, capn8.3.L, capn8.4.L, capn8.5.L, capn8.L, capn9.L, capn9.S,
casp1.L, casp1.S, casp10.L, casp10.S, casp2.L, casp3.2.L, casp3.2.S, casp6.L, casp7.L, casp7.S, casp8.L, casp9.S, cela1.2.L, cela1.4.L, cela1.5.L, cela1.L, cela1.S, cela2al.L, cela3a.S, cela3b.L, cfb.L, cfb.S, cfd.L, cfi.L, cfi.S,
cflar.L, cflar.S, clpp.L, clpp.S, corin.L, corin.S, cpa1.L, cpa1.S, cpa6.L, cpa6.S, cpb1.S, cpb2.L, cpb2.S, cpd.L, cpe.L, cpe.S, cpm.L, cpm.S, cpn1.S, cpo.2.L, cpo.3.L, cpo.L, cpvl.L, cpxm1.L, cpxm2.L,
cpxm2.S, cpz.S, ctrb1.L, ctrb2.L, ctrc.L, ctrl.L, ctsa.L, ctsb.L, ctsb.S, ctsc.L, ctsc.S, ctsd.S, ctse.L, ctse.S, ctsf.L, ctsh.L, ctsk.L, ctsk.S, ctsl.L, ctso.L, ctss.2l.S, ctss.L, ctss.S, ctsv.L, ctsz.L,
ctsz.S, ddi2.L, ddi2.S, dhh.S, dnpep.L, dnpep.S, dpepe.L, dpp10.L, dpp10.S, dpp3.L, dpp3.S, dpp4.L, dpp4.S, dpp6.L, dpp8.S, dpp9.L, ece1.L, ece2.L, ece2.S, ecel1.L, eml5.L, enpep.L, enpep.S, erap1.L, ermp1.L,
espl1.S, f10.L, f12.L, f2.L, f2.S, f7.S, f9.L, f9.S, fap.L, furin.L, furin.S, gzma.L, gzma.S, gzmak.L, gzmh.S, habp2.L, hgf.L, hgf.S, hgfac.L, hgfac.S, htra1.L, htra1.S, htra2.S, htra3.L, htra3.S,
htra4.L, ide.L, ide.S, ihh.L, immp1l.L, immp1l.S, immp2l.L, klk1.L, klkb1.L, lap3.L, lgmn.L, lgmn.S, lnpep.L, lnpep.S, lonp1.L, lonp2.L, lta4h.L, lvrn.L, malt1.L, malt1.S, masp1.S, masp2.S, mbtps1.L, mbtps2.L, mep1a.L,
mep1b.S, metap1.L, metap1.S, metap1d.L, metap2.L, metap2.S, MGC130869.L, mipep.L, mipep.S, mmel1.L, mmel1.S, mmp1.L, mmp1.S, mmp11.L, mmp11.S, mmp13.S, mmp13l.L, mmp13l.S, mmp14.L, mmp15.S, mmp16.L, mmp16.S, mmp17.L, mmp17.S, mmp19.L,
mmp2.S, mmp20.L, mmp21.L, mmp23b.L, mmp23b.S, mmp28.L, mmp28.S, mmp3.L, mmp7.L, mmp8.L, mmp8.S, mmp9.2.L, mmp9.2.S, mmp9.S, mst1.L, mst1.S, napsa.L, nln.L, npepl1.L, npepl1.S, npepps.L, npepps.S, nrdc.L, nrdc.S, nrip3l.L,
nrip3l.S, oma1.S, ovch1.L, ovch2.S, pcsk1.S, pcsk2.L, pcsk2.S, pcsk4.L, pcsk5.L, pcsk5.S, pcsk6.L, pcsk6.S, pcsk7.L, pcsk7.S, pcsk9.L, pcsk9.S, pga4.L, pgc.S, pgpep1.S, phex.L, phex.S, pigk.S, plat.L, pmpca.L, pmpca.S,
pmpcb.L, pmpcb.S, prcp.L, prcp.S, prep.L, prep.S, prepl.L, proc.S, proz.L, prss1.2.S, prss1.L, prss12.L, prss16.L, prss16.S, prss2.L, prss23.S, prss3.S, prss35.L, prss35.S, prss57l.L, prss8.S, prss8l.4.S, prss8l.5.S, prtn3.L, prtn3.S,
psmd8.L, psmd8.S, rbp3.L, rnpep.L, rnpep.S, rnpepl1.S, scpep1.L, scrn1.L, scrn2.S, scrn3.L, senp1.L, senp1.S, senp3.L, senp3.S, senp5.L, senp5.S, senp6.S, senp7.L, senp8.L, senp8.S, shh.S, spg7.L, st14.L, st14.S, thop1.L,
thop1.S, tinagl1.L, tinagl1.S, tll1.L, tll1.S, tll2.L, tll2l.L, tmprss12.L, tmprss13.L, tmprss13.S, tmprss15.L, tmprss2.3.L, tmprss2.L, tmprss2.S, tmprss3.L, tmprss4.L, tmprss4.S, tmprss5.L, tmprss9.L, tmprss9.S, tpp1.L, tpp2.L, tpp2.S, tpsg1.S, trhde.L,
trhde.S, XB5812047.L, XB5844015.L, XB5892359.L, XB5949052.L, XB5962685.L, XB964428.S, XB987369.L, XB990656.L, xepsin.L, xepsin.S, xpnpep1.L, yme1l1.L, yme1l1.S, zmpste24.L

Further genes annotated to more specific terms (17):
pisd.L myrf.L ncstn.L dhh.L ihh.S shh.L tysnd1.L psen2.L rce1.S ncstn.S rhbdd1.L pisdl.L pisd.S psen2.S psen1.L rbmx.S scg5.L

Identifier: GO:0006508
Synonyms: peptidolysis
Parent terms: is a protein metabolic process
Child terms with annotated genes: protein processing (38); membrane protein proteolysis (7)
